GO term: plasma membrane raft distribution
Species: Homo sapiens
Database: Gene Ontology annotations
Description: The process that establishes the spatial arrangement of membrane rafts within a plasma membrane.
Identifier: GO:0044855
Parent terms: is a membrane raft distribution; is a plasma membrane raft localization
Aspect: biological process
Evidence codes: IEA electronic annotation; ISS sequence or structural similarity

Genes annotated directly (1):
- PTPRC (protein tyrosine phosphatase receptor type C): involved in, ISS (occurs in T cell; has end location T cell receptor complex; occurs in membrane microdomain); IEA
